Dilatation of renal calices
Homo sapiens, Human Phenotype Ontology gene annotations

An abnormal enlargement of the renal calices, the system of ducts of the kidney that collect urine.

Identifier: HP:0100581
Synonyms: Caliceal dilatation; Caliectasis
Parent terms: is a Abnormal renal calyx morphology

Genes with this phenotype in their diseases (8):
- WAC (WW domain containing adaptor with coiled-coil): Facial dysmorphism-developmental delay-behavioral abnormalities syndrome due to WAC point mutation (ORPHA:466950, occasional)
- SIX5 (SIX homeobox 5): BOR syndrome (ORPHA:107, occasional)
- POLR3A (RNA polymerase III subunit A): Wiedemann-Rautenstrauch syndrome (ORPHA:3455, occasional)
- TM2D3 (TM2 domain containing 3): neurocardiorenal malformation syndrome (OMIM:621379, 1/4)
- SIX1 (SIX homeobox 1): BOR syndrome (ORPHA:107, occasional)
- KMT2A (lysine methyltransferase 2A): Wiedemann-Steiner syndrome (ORPHA:319182, occasional)
- EMILIN1 (elastin microfibril interfacer 1): arterial tortuosity-bone fragility syndrome (OMIM:620908, 1/3)
- EYA1 (EYA transcriptional coactivator and phosphatase 1): BOR syndrome (ORPHA:107, occasional)
